Organism: Sus scrofa
Source: Gene Ontology annotations
Aspect: cellular component
Evidence codes: IBA biological aspect of ancestor; IEA electronic annotation

Genes annotated directly (6):
- ATRX (ATRX chromatin remodeler): is active in, IBA | located in, IEA
- CBX1 (chromobox 1): is active in, IBA; IEA
- G2E3 (G2/M-phase specific E3 ubiquitin protein ligase): is active in, IEA
- HELLS (helicase, lymphoid specific): is active in, IBA | located in, IEA
- SIRT6 (sirtuin 6): is active in, IEA
- SUV39H2 (SUV39H2 histone lysine methyltransferase): is active in, IEA

Genes annotated directly: located in, IEA (18):
IKZF1 KDM4A CENPA ZNF512 CENPC SNAI1 BAZ1A ZNF618 CENPB CHRAC1 KMT5C UHRF2 SMARCA5 LRWD1 KDM4B BAZ1B INCENP DNMT1

GO term: pericentric heterochromatin
Heterochromatin that is located adjacent to the CENP-A rich centromere 'central core' and characterized by methylated H3 histone at lysine 9 (H3K9me2/H3K9me3).
Identifier: GO:0005721
Synonyms: centric heterochromatin; centromeric heterochromatin
Parent terms: is a heterochromatin; part of chromosome, centromeric region
